rRNA catabolic process
Aspergillus nidulans FGSC A4, Gene Ontology annotations

The chemical reactions and pathways resulting in the breakdown of rRNA, ribosomal RNA, a structural constituent of ribosomes.

Identifier: GO:0016075
Synonyms: rRNA breakdown; rRNA catabolism; rRNA degradation
Parent terms: is a RNA catabolic process; is a rRNA metabolic process
Child terms with annotated genes: nonfunctional rRNA decay (7)
Aspect: biological process
Evidence codes: IBA biological aspect of ancestor; IEA electronic annotation

Genes annotated directly (2):
- ANIA_03657 (exosome catalytic subunit DIS3): involved in, IBA; IEA
- ANIA_03812 (exosome non-catalytic core subunit SKI6): involved in, IBA; IEA

Genes annotated directly: involved in, IBA (5):
- ANIA_06111 (exosome non-catalytic core subunit RRP45)
- ANIA_07665 (putative exosome complex subunit Rrp46)
- ANIA_11052 (chromatin-binding exonuclease XRN1)
- ANIA_06244 (exosome non-catalytic core subunit RRP42)
- ANIA_02153 (3' exoribonuclease family protein)

Further genes annotated to more specific terms (6):
- hulA
- ANIA_02213 (proteasome regulatory particle base subunit RPT2)
- ANIA_04087 (ribosomal 40S subunit protein S3)
- npl4 (nuclear protein localization protein 4)
- cpcB (guanine nucleotide-binding protein subunit beta)
- ANIA_06988 (proteasome regulatory particle base subunit RPT6)
